# CUGCCCU

Organism: Homo sapiens
Source: miEAA, miRBase Seed family mature

microRNAs (1):
hsa-miR-18a-3p
